microRNA set: leukocyte aggregation (GO:0070486)
Species: Rattus norvegicus
Database: miEAA, GO Annotations indirect mature

microRNAs (1):
rno-miR-125b-5p
